Acute pain
Mus musculus, miEAA, MNDR precursor

microRNAs (9):
- mmu-mir-335
- mmu-mir-223
- mmu-mir-382
- mmu-mir-139
- mmu-mir-185
- mmu-mir-222
- mmu-mir-369
- mmu-mir-155
- mmu-mir-150
